Compound: Miconazole nitrate
Species: Homo sapiens
Database: DSigDB
Evidence: text mining of abstracts

Genes named with it (8):
- PRDX2 (peroxiredoxin 2): PMID 23553133, 23553133, 20019229, 23100363, 20924999, 21209711
- CYP2B6 (cytochrome P450 family 2 subfamily B member 6): PMID 22251853, 21316152, 21333771, 22671777, 22544380, 21766881
- SLC52A2 (solute carrier family 52 member 2): PMID 21095127, 21324567, 23434418, 20005098, 21333771
- HLP (hyperkeratosis lenticularis perstans): PMID 20924570, 21333771, 22671777, 21766881, 20637317
- CYGB (cytoglobin): PMID 21316152, 22568580, 22863680, 22671777, 22544380, 20637317
- CYP2C8 (cytochrome P450 family 2 subfamily C member 8): PMID 23343733, 21143257, 21173180, 20924570, 22671777, 20637317
- CDH2 (cadherin 2): PMID 21287281, 23809857, 24435155, 23349469, 21297224, 21044747
- CYREN (cell cycle regulator of NHEJ): PMID 24206975, 19200678, 23331205, 22528924, 20440468, 24777355
